Gene set: PMC10538757__F2
Species: Homo sapiens
Database: Harmonizome dataset PFOCR Pathway Figure Associations 2024
Description: STRING analysis of protein–protein interactions (Pathway Figure Optical Character Recognition, )
Study: PMC10538757
Link: https://pfocr.wikipathways.org/figures/PMC10538757__F2.html
Set type: pathway
Association: protein-pathway associations extracted from figures in published literature
Measurement: association by literature curation

Genes (14):
- ABAT (4-aminobutyrate aminotransferase)
- ABCB1 (ATP binding cassette subfamily B member 1)
- AQR (aquarius intron-binding spliceosomal factor)
- BAD (BCL2 associated agonist of cell death)
- DNMT1 (DNA methyltransferase 1)
- MAL (mal, T cell differentiation protein (MAL blood group))
- NOTCH1 (notch receptor 1)
- PRPF19 (pre-mRNA processing factor 19)
- RBM22 (RNA binding motif protein 22)
- REL (REL proto-oncogene, NF-kB subunit)
- STAT3 (signal transducer and activator of transcription 3)
- SYF2 (SYF2 pre-mRNA splicing factor)
- TP53 (tumor protein p53)
- USP2 (ubiquitin specific peptidase 2)
